Organism: Homo sapiens
Source: ChEA3 tissue library, all tissues
Content: genes co-expressed with the factor in samples of this tissue

Co-expressed genes (300):
PLD5, RP11-694O4.1, LMOD3, TTPAL, GTF2IP13, PCDHA5, FAM107A, SHOX, HSPA4, MLLT3, TTC28, HTATSF1P1, HNRNPA1P54, PLEKHA3, ME2, PPARA, MARCKSL1P2, SLC2A4, RPSAP48, NABP1, RP4-569D19.5, CNTLN, NEGR1, KCNJ2, CNNM2,
BTBD7P1, BTN3A2, TPH1, ZNF414, ZNF26, SINHCAFP3, RP11-229P13.2, NTNG1, RP11-358L22.2, GDPGP1, RP11-628J14.1, GMFB, BMPR1B, Z97634.3, RAB12, NEUROD2, CEP43, AVL9, WIPF2, CTD-2299E8.1, KLLN, WIPF3, GPM6A, CACNA1A, NPM1P40,
SPATA4, KCNJ3, ARHGEF26, CACNA1D, RP11-38O23.4, RP11-617J18.1, RP11-292B8.2, ZC3H18, YIPF4, SLC60A2P1, ARIH1, ONECUT3, BPNT1, ZC3H8, DNASE1, MACC1, SCAND2P, CPEB1, RP11-290O12.1, KIAA1210, HS3ST1, FAM124A, NDUFV3, MARVELD2, MOGAT3,
ZNF557, STPG1, UGT2B11, ZNF688, RSKR, RP11-160N1.11, SPAG11A, IRF2BPL, FAM204A, MMAB, RP11-179A10.2, RP11-10O17.1, HMGB1P25, LIN52, CMB9-22P13.1, SAG, STAG2, RP11-324H7.1, PHC3, PCDHB1, NOG, SLITRK5, COG7, ZBTB20, TNRC6B,
RP11-346I3.2, RP11-113I24.1, SPATA31D4, LRRC69, LSM3P2, RILPL1, USP8, LIPH, RPS6KA6, TSLIG1, NOVA2, PSMA6P4, COA8, RP11-24B13.2, LYRM1, ZNG1C, RP11-15E1.6, H4C15, GFPT1, ARSH, SPATA17, ASB15, CCDC144BP, PGBD4, METTL16,
ZNF397, HNRNPA1P40, PDE11A, DMAC2L, ZBTB8A, NEDD4L, AC005752.10, FAM184B, OPRM1, RP11-93O17.2, FGF23, CCDC162P, RBM22P2, SF3A3P2, CHST5, PLA2R1, MIDEAS, ARID3A, SPECC1, AC007875.2, AC109815.2, ZNF702P, GPR35, ASPA, ATAD3C,
TRABD2A, RP11-462B18.1, OR2T3, GPLD1, KCNJ15, RP11-484L7.1, PAQR7, VRK3, GTF2H5, PDZD7, NEUROD1, LANCL3, ZNF891, ANK3, RP5-994D16.11, APOBEC3D, RPLP0P2, KRT8P8, OXA1L, AC006509.7, NIFKP4, RP13-93L13.2, RP11-83M16.4, CTD-2521M24.4, RP11-261B23.2,
DNMT3A, NCALD, AC073065.3, NUCLEOLINP1, NEK8, FAM228B, LRTM1, CHMP3, KCNG4, RNF24, AGMO, MAST4, TCF23, ZNF527, CNR2, S1PR2, RP11-433O3.1, MIXL1, PPM1K, ZBTB8B, CNOT6L, COMMD4, CA5A, CCDC144CP, CEP41,
LCMT2, ANKS1B, RGS16, FGF8, IL21, GPALPP1, MIX23, HEPACAM, RRN3P3, SLC25A48, RPS6KA5, APOOL, RP11-354K4.1, ZNF302, PDGFA, TNFSF13B, AP4S1, HOOK3, FADS3, HMGN1P14, PANX3, EIF5A2, STPG2, MTHFD2P1, CIBAR1P2,
RPL32P3, RIC3, ZNF793, MPV17L, RP5-1000K24.2, MPLKIP, GPR155, TRIM38, NAALADL2, RPL32P33, RNF168, C2orf92, TRIML2, RP11-44M6.3, FAM217A, SLC9A4, SLITRK2, AMD1P2, LYRM4, ZNF70, PLCE1, PRRG3, RP11-15G8.1, SLC25A16, LRRC19,
SCIN, RP11-451G4.2, RP11-473P24.2, RP11-325O24.5, CNIH3, UBTFL9, TPSG1, ZNF836, CELF4, RP11-503N18.5, ZNHIT1, XKR4, TFDP2, LIPT2, LPIN3, MYO3B, MAVS, CHST12, RP11-2H8.4, U2AF1L4, ALG14, MCF2L2, SLITRK4, ENPP7P11, TOGARAM2,
TTC39B, SLC25A45, EFCAB11, MAFF, TRIM73, DNAL1, IFNL3P1, IRF1, GSTO2, RP1-296G17.3, VPS26AP1, SIX3, CELF5, GBP1P1, HERC2P8, KB-1980E6.2, RP11-747H12.7, UBE2W, ZNF396, AC016712.1, RHD, MEMO1, DPP6, MORC2, RP11-111M22.2

Transcription factor: FOXP1 (forkhead box P1)
